Organism: Homo sapiens
Source: MSigDB 2026.2.Hs, Reactome pathways

Members (53):
- ADRM1 (ADRM1 26S proteasome ubiquitin receptor)
- ATM (ATM serine/threonine kinase)
- CCNA1 (cyclin A1)
- CCNA2 (cyclin A2)
- CCNE1 (cyclin E1)
- CCNE2 (cyclin E2)
- CDK2 (cyclin dependent kinase 2)
- CDKN1A (cyclin dependent kinase inhibitor 1A)
- CDKN1B (cyclin dependent kinase inhibitor 1B)
- CDKN2A (cyclin dependent kinase inhibitor 2A)
- CHEK2 (checkpoint kinase 2)
- COP1 (COP1 E3 ubiquitin ligase)
- MDM2 (MDM2 proto-oncogene)
- MDM4 (MDM4 regulator of p53)
- PCBP4 (poly(rC) binding protein 4)
- PHF20 (PHD finger protein 20)
- PSMA1 (proteasome 20S subunit alpha 1)
- PSMA2 (proteasome 20S subunit alpha 2)
- PSMA3 (proteasome 20S subunit alpha 3)
- PSMA4 (proteasome 20S subunit alpha 4)
- PSMA5 (proteasome 20S subunit alpha 5)
- PSMA6 (proteasome 20S subunit alpha 6)
- PSMA7 (proteasome 20S subunit alpha 7)
- PSMB1 (proteasome 20S subunit beta 1)
- PSMB2 (proteasome 20S subunit beta 2)
- PSMB3 (proteasome 20S subunit beta 3)
- PSMB4 (proteasome 20S subunit beta 4)
- PSMB5 (proteasome 20S subunit beta 5)
- PSMB6 (proteasome 20S subunit beta 6)
- PSMB7 (proteasome 20S subunit beta 7)
- PSMC1 (proteasome 26S subunit, ATPase 1)
- PSMC2 (proteasome 26S subunit, ATPase 2)
- PSMC3 (proteasome 26S subunit, ATPase 3)
- PSMC4 (proteasome 26S subunit, ATPase 4)
- PSMC5 (proteasome 26S subunit, ATPase 5)
- PSMC6 (proteasome 26S subunit, ATPase 6)
- PSMD1 (proteasome 26S subunit, non-ATPase 1)
- PSMD11 (proteasome 26S subunit, non-ATPase 11)
- PSMD12 (proteasome 26S subunit, non-ATPase 12)
- PSMD13 (proteasome 26S subunit, non-ATPase 13)
- PSMD14 (proteasome 26S subunit, non-ATPase 14)
- PSMD2 (proteasome 26S subunit ubiquitin receptor, non-ATPase 2)
- PSMD3 (proteasome 26S subunit, non-ATPase 3)
- PSMD6 (proteasome 26S subunit, non-ATPase 6)
- PSMD7 (proteasome 26S subunit, non-ATPase 7)
- PSMD8 (proteasome 26S subunit, non-ATPase 8)
- RPS27A (ribosomal protein S27a)
- SEM1 (SEM1 26S proteasome subunit)
- TP53 (tumor protein p53)
- UBA52 (ubiquitin A-52 residue ribosomal protein fusion product 1)
- UBB (ubiquitin B)
- UBC (ubiquitin C)
- ZNF385A (zinc finger protein 385A)

Gene list: REACTOME_P53_DEPENDENT_G1_DNA_DAMAGE_RESPONSE
p53-Dependent G1 DNA Damage Response
Exact source: R-HSA-69563
